Organism: Homo sapiens
Source: Gene Ontology annotations
Aspect: biological process
Evidence codes: IMP mutant phenotype

Genes annotated directly (1):
- HOXA1 (homeobox A1): involved in, IMP PMID:16155570

GO term: semicircular canal formation
The developmental process pertaining to the initial formation of the semicircular canal from the otic vesicle. This process begins with the regionalization of the vesicle that specifies the area where the vesicles will form and continues through the process of fusion which forms the initial tubes.
Identifier: GO:0060876
Parent terms: is a tube formation; part of semicircular canal morphogenesis
